UDP-N-acetylglucosamine transmembrane transport
Mus musculus, Gene Ontology annotations

The process in which UDP-N-acetylglucosamine is transported across a membrane.

Identifier: GO:1990569
Parent terms: is a pyrimidine nucleotide-sugar transmembrane transport
Aspect: biological process
Evidence codes: IBA biological aspect of ancestor; IDA direct assay; IEA electronic annotation; ISO sequence orthology; ISS sequence or structural similarity

Genes annotated directly (6):
- Slc35b4 (solute carrier family 35, member B4): involved in, IBA; IEA; ISO
- Slc35g3 (solute carrier family 35, member G3): involved in, IEA
- Slc35d1 (solute carrier family 35 (UDP-glucuronic acid/UDP-N-acetylgalactosamine dual transporter), member D1): involved in, IEA
- Slc35a3 (solute carrier family 35 (UDP-N-acetylglucosamine (UDP-GlcNAc) transporter), member 3): involved in, IDA PMID:31118275; ISS; IEA; ISO
- Slc35d2 (solute carrier family 35, member D2): involved in, IEA
- Gprasp3 (G protein-coupled receptor associated sorting protein family member 3): involved in, ISS; IEA; ISO
